# protein localization to somatodendritic compartment

Organism: Bos taurus
Source: Gene Ontology annotations
Aspect: biological process
Evidence codes: IEA electronic annotation

A process in which a protein is transported to or maintained in a location within the somatodendritic compartment.

Genes annotated directly (1):
- AP4B1 (adaptor related protein complex 4 subunit beta 1): involved in, IEA

Identifier: GO:0061938
Synonyms: somatodendritic protein localization
Parent terms: is a intracellular protein localization
